reactive oxygen species metabolic process
Candida tropicalis MYA-3404, Gene Ontology annotations

The chemical reactions and pathways involving a reactive oxygen species, any molecules or ions formed by the incomplete one-electron reduction of oxygen. They contribute to the microbicidal activity of phagocytes, regulation of signal transduction and gene expression, and the oxidative damage to biopolymers.

Identifier: GO:0072593
Synonyms: reactive oxygen species metabolism; ROS metabolic process
Parent terms: is a metabolic process
Child terms with annotated genes: superoxide metabolic process (7); hydrogen peroxide metabolic process (2)
Aspect: biological process
Evidence codes: IEA electronic annotation

Genes annotated directly (2):
- SOD2 (superoxide dismutase): acts upstream of or within, IEA
- MIR1 (Mir1p): acts upstream of or within, IEA

Further genes annotated to more specific terms (8):
TRR1, CTRG_01132, CTRG_02226, SOD6, CCS1, CTRG_02366, CAT1, CTRG_06027
